Gene set: Aspermia (MPATH:796)
Species: Mus musculus
Database: Enrichr library KOMP2 Mouse Phenotypes 2022
Set type: genes associated with a phenotype
Resource: https://www.mousephenotype.org/

Genes (11):
Hsd17b4, Baz1a, Wdr62, Rnf216, Katnal2, Ccnb1ip1, Rtn4, Ggnbp2, Vps13b, Syce2, Zcwpw1
